Disease: hypogonadotropic hypogonadism
Species: Homo sapiens
Database: Rat Genome Database disease ontology annotations
Description: A hypogonadism characterized by a impaired signalling by gonadotrpin relasing hormone.
Identifier: DOID:0090070
Synonyms: CONGENITAL HYPOGONADOTROPIC HYPOGONADISM; congenital idiopathic hypogonadotropic hypogonadism; hypogonadotropic hypogonadism with or without anosmia; hypogonadotropism; isolated congenital gonadotropin deficiency
Parent terms: is a hypogonadism
Child terms with annotated genes: hypogonadotropic hypogonadism 11 with or without anosmia (3); hypogonadotropic hypogonadism 12 with or without anosmia (2); hypogonadotropic hypogonadism 13 with or without anosmia (1); hypogonadotropic hypogonadism 8 with or without anosmia (1); hypogonadotropic hypogonadism 15 with or without anosmia (1); hypogonadotropic hypogonadism 18 with or without anosmia (1); hypogonadotropic hypogonadism 7 with or without anosmia (28); hypogonadotropic hypogonadism 17 with or without anosmia (1); hypogonadotropic hypogonadism 16 with or without anosmia (1); hypogonadotropic hypogonadism 22 with or without anosmia (1); hypogonadotropic hypogonadism 20 with or without anosmia (1); hypogonadotropic hypogonadism 2 with or without anosmia (2); hypogonadotropic hypogonadism 5 with or without anosmia (2); hypogonadotropic hypogonadism 9 with or without anosmia (1); hypogonadotropic hypogonadism 6 with or without anosmia (1); hypogonadotropic hypogonadism 14 with or without anosmia (1); hypogonadotropic hypogonadism 24 without anosmia (1); hypogonadotropic hypogonadism 10 with or without anosmia (1); hypogonadotropic hypogonadism 19 with or without anosmia (1); hypogonadotropic hypogonadism 23 with or without anosmia (1); hypogonadotropic hypogonadism 21 with or without anosmia (1); Gordon Holmes syndrome (2); Kallmann syndrome (12); Hypogonadotropic Hypogonadism 25 with Anosmia (1); BDV Syndrome (1); Hypogonadotropic Hypogonadism 26 with or without Anosmia (1); Hypogonadotropic Hypogonadism 27 without Anosmia (2)
Evidence codes: IAGP association of genotype and phenotype; ISS sequence or structural similarity

Genes annotated directly (34):
- HS6ST1 (heparan sulfate 6-O-sulfotransferase 1): IAGP from ClinVar PMID:21700882; IAGP from ClinVar PMID:25741868
- EMX2 (empty spiracles homeobox 2): IAGP from ClinVar PMID:25741868
- LGR4 (leucine rich repeat containing G protein-coupled receptor 4): IAGP from ClinVar PMID:25741868
- ANOS1 (anosmin 1): IAGP from ClinVar PMID:11297579; IAGP from ClinVar PMID:23533228; IAGP from ClinVar PMID:25741868
- POU6F2 (POU class 6 homeobox 2): IAGP from ClinVar PMID:25741868
- WDR11 (WD repeat domain 11): IAGP from ClinVar PMID:25741868; IAGP from ClinVar PMID:28492532
- IL17RD (interleukin 17 receptor D): IAGP from ClinVar PMID:25741868
- FGFR1 (fibroblast growth factor receptor 1): IAGP from ClinVar; IAGP from ClinVar PMID:11297579; IAGP from ClinVar PMID:12627230; 4 more
- SEMA3F (semaphorin 3F): IAGP from ClinVar; IAGP from ClinVar PMID:25741868
- NR5A1 (nuclear receptor subfamily 5 group A member 1): ISS from MouseDO
- GLI2 (GLI family zinc finger 2): IAGP from ClinVar PMID:25741868
- PLXNA3 (plexin A3): IAGP from ClinVar PMID:25741868; IAGP from ClinVar PMID:28492532
- SIN3A (SIN3 transcription regulator family member A): IAGP from ClinVar PMID:25741868
- PROK2 (prokineticin 2): IAGP from ClinVar PMID:17054399; IAGP from ClinVar PMID:25741868
- OTUD4 (OTU deubiquitinase 4): IAGP from ClinVar PMID:25741868
- SPRY4 (sprouty RTK signaling antagonist 4): IAGP from ClinVar PMID:25741868
- SOX11 (SRY-box transcription factor 11): IAGP from ClinVar PMID:25741868
- POLR3B (RNA polymerase III subunit B): IAGP from ClinVar PMID:22036172; IAGP from ClinVar PMID:25741868; IAGP from ClinVar PMID:27512013
- KISS1R (KISS1 receptor): IAGP from ClinVar PMID:25741868
- AXL (AXL receptor tyrosine kinase): IAGP from ClinVar PMID:25741868
- PROKR2 (prokineticin receptor 2): IAGP from ClinVar PMID:16537498; IAGP from ClinVar PMID:17054399; IAGP from ClinVar PMID:18559922
- GNRHR (gonadotropin releasing hormone receptor): IAGP from ClinVar PMID:10999776; IAGP from ClinVar PMID:25741868
- GNRH1 (gonadotropin releasing hormone 1): IAGP from ClinVar PMID:19567835; IAGP from ClinVar PMID:25741868
- KLB (klotho beta): IAGP from ClinVar PMID:28492532
- IGSF1 (immunoglobulin superfamily member 1): IAGP from ClinVar PMID:25741868
- LHB (luteinizing hormone subunit beta): IAGP from ClinVar PMID:28492532
- TACR3 (tachykinin receptor 3): IAGP from ClinVar PMID:20194706; IAGP from ClinVar PMID:25636053; IAGP from ClinVar PMID:25741868
- PNPLA6 (patatin like domain 6, lysophospholipase): IAGP from ClinVar PMID:25033069; IAGP from ClinVar PMID:25741868
- FOXA2 (forkhead box A2): IAGP from ClinVar PMID:25741868
- NHLH2 (nescient helix-loop-helix 2): IAGP from ClinVar PMID:25741868
- FGF8 (fibroblast growth factor 8): IAGP from ClinVar PMID:25741868
- TAC3 (tachykinin precursor 3): IAGP from ClinVar PMID:16199547
- ALK (ALK receptor tyrosine kinase): ISS from MouseDO
- CHD7 (chromodomain helicase DNA binding protein 7): IAGP from ClinVar PMID:25741868

Genes annotated directly: IAGP from ClinVar (4):
- BBIP1 (BBSome interacting protein 1)
- CCDC141 (coiled-coil domain containing 141)
- LEPR (leptin receptor)
- NLGN3 (neuroligin 3)

Further genes annotated to more specific terms (17):
FGF17, RNF216, SEMA3E, MAN2C1, TCF12, SRA1, CPE, DUSP6, NDNF, NSMF, SEMA3A, ARHGAP35, KISS1, FLRT3, FEZF1, SOX10, FSHB
